# endocardial cell differentiation (GO:0060956)

Organism: Homo sapiens
Source: miEAA, GO Annotations indirect mature

microRNAs (149):
hsa-miR-101-3p hsa-miR-106a-5p hsa-miR-106b-5p hsa-miR-10b-5p hsa-miR-124-3p hsa-miR-125a-3p hsa-miR-125a-5p hsa-miR-125b-5p hsa-miR-1260b hsa-miR-1277-3p hsa-miR-1287-5p hsa-miR-129-5p hsa-miR-130a-3p hsa-miR-130b-3p hsa-miR-134-5p hsa-miR-139-5p hsa-miR-144-3p hsa-miR-144-5p hsa-miR-145-5p hsa-miR-1468-3p hsa-miR-146a-5p hsa-miR-151a-5p hsa-miR-154-5p hsa-miR-155-5p hsa-miR-17-5p
hsa-miR-181a-5p hsa-miR-182-5p hsa-miR-183-5p hsa-miR-186-5p hsa-miR-18a-5p hsa-miR-199a-5p hsa-miR-19a-3p hsa-miR-19b-3p hsa-miR-200a-5p hsa-miR-200b-3p hsa-miR-200b-5p hsa-miR-200c-3p hsa-miR-203a-3p hsa-miR-204-5p hsa-miR-205-5p hsa-miR-20a-5p hsa-miR-20b-5p hsa-miR-211-5p hsa-miR-2113 hsa-miR-224-5p hsa-miR-23b-3p hsa-miR-24-3p hsa-miR-26a-5p hsa-miR-27a-3p hsa-miR-27b-3p
hsa-miR-296-5p hsa-miR-301a-3p hsa-miR-301b-3p hsa-miR-302a-5p hsa-miR-30a-3p hsa-miR-30a-5p hsa-miR-30b-5p hsa-miR-30c-5p hsa-miR-30d-5p hsa-miR-30e-5p hsa-miR-31-5p hsa-miR-3118 hsa-miR-3135b hsa-miR-3164 hsa-miR-326 hsa-miR-335-3p hsa-miR-335-5p hsa-miR-34a-3p hsa-miR-34a-5p hsa-miR-34b-3p hsa-miR-34c-5p hsa-miR-363-3p hsa-miR-3661 hsa-miR-3666 hsa-miR-371b-5p
hsa-miR-373-5p hsa-miR-410-3p hsa-miR-421 hsa-miR-4295 hsa-miR-4482-3p hsa-miR-449a hsa-miR-449b-5p hsa-miR-452-5p hsa-miR-4528 hsa-miR-454-3p hsa-miR-4668-5p hsa-miR-4691-5p hsa-miR-4755-5p hsa-miR-4783-5p hsa-miR-4793-5p hsa-miR-4799-5p hsa-miR-483-3p hsa-miR-5006-3p hsa-miR-5010-3p hsa-miR-5088-3p hsa-miR-513a-5p hsa-miR-515-5p hsa-miR-5196-3p hsa-miR-519a-3p hsa-miR-519b-3p
hsa-miR-519c-3p hsa-miR-519d-3p hsa-miR-519d-5p hsa-miR-519e-5p hsa-miR-526b-3p hsa-miR-548aj-5p hsa-miR-548au-3p hsa-miR-548aw hsa-miR-548az-5p hsa-miR-548c-3p hsa-miR-548f-5p hsa-miR-548g-5p hsa-miR-548t-5p hsa-miR-548x-5p hsa-miR-551b-5p hsa-miR-5582-3p hsa-miR-5695 hsa-miR-5701 hsa-miR-574-3p hsa-miR-574-5p hsa-miR-6072 hsa-miR-6079 hsa-miR-616-3p hsa-miR-616-5p hsa-miR-623
hsa-miR-627-3p hsa-miR-631 hsa-miR-670-3p hsa-miR-671-5p hsa-miR-6715a-3p hsa-miR-6715b-3p hsa-miR-6731-3p hsa-miR-6761-3p hsa-miR-6792-3p hsa-miR-6808-3p hsa-miR-6820-3p hsa-miR-6828-5p hsa-miR-6867-5p hsa-miR-6891-3p hsa-miR-7159-3p hsa-miR-758-3p hsa-miR-8062 hsa-miR-8076 hsa-miR-888-5p hsa-miR-9-5p hsa-miR-92a-3p hsa-miR-93-5p hsa-miR-933 hsa-miR-935
